Organism: Sus scrofa
Source: Gene Ontology annotations
Aspect: biological process
Evidence codes: IBA biological aspect of ancestor; IEA electronic annotation

Genes annotated directly (1):
- CD5L (CD5 molecule like): involved in, IBA

Genes annotated directly: involved in, IEA (4):
- K7GLM8
- CD55 (CD55 molecule)
- SUSD4 (sushi domain containing 4)
- A0A287BLF6

Further genes annotated to more specific terms (13):
A0A287BA94 A2M C3 C4BPB CD46 CD59 CFP CLU F1S342 LOC100736569 PHB1 SERPING1 TREM2

GO term: regulation of complement activation
Any process that modulates the frequency, rate or extent of complement activation.
Identifier: GO:0030449
Synonyms: regulation of complement cascade
Parent terms: is a regulation of immune effector process; is a regulation of humoral immune response
Regulates: regulates complement activation
Child terms with annotated genes: regulation of complement activation, lectin pathway (2); regulation of activation of membrane attack complex (3); regulation of complement activation, classical pathway (8); regulation of complement activation, alternative pathway (2); negative regulation of complement activation (11); positive regulation of complement activation (4)
